Organism: Homo sapiens
Source: ChEA3 tissue library, skin
Content: genes co-expressed with the factor in samples of this tissue

Co-expressed genes (300):
UNCX CTD-2012B7.1 ATOH1 KRT20 USH2A LHX3 SEZ6L HEPACAM2 RP5-875O13.7 POU4F3 INSM1 USH1C TMEM74 RP4-669B10.6 SCGN ESRRG SLC6A3 TMEM132E MYO15A ATP2B3 UBE2MP1 CRYBA2 ENTPD8 SYN2 CPLX2
CNTN2 DACH1 CCER2 HPCA NRXN1 RP11-93O17.1 TP73 GPR6 GM2AP1 RBFOX1 CBFA2T3 REXO1L8P AKAIN1 CNR1 AF228730.13 PCP4 KCNH6 NEUROD6 NSG2 GABRD KCNH7 VN1R34P GFI1 IGLCOR22-2 MTATP6P20
RCC2P5 ELAVL4 RCC2P3 GRAMD4P1 NEFL CIMIP2C CD5L CTD-3187F8.12 RXFP3 RP11-478B11.2 RP11-272P10.3 SLIT1 XKR7 RP11-49P4.7 TRBV25OR9-2 GEMIN8P3 DUSP5P2 TRBV24OR9-2 SPIC PPP3R2 GRIN3A KRTAP10-13P TAC3 KCND2 DCX
ANP32CP KCNC1 RIMBP2 SYT13 C1QL2 RP11-101E5.7 ADAM11 RPL5P16 RP11-365D9.1 RP11-667M19.5 DNTT RLIMP2 NEFM NKX2-2 MTND3P10 IQSEC3 TLX3 SPPL2B MTCL3 TSNAX-DISC1 CLEC18C TMEM25 CXXC4 AVIL CTC-523E23.10
FRG2EP C10orf120 RP6-60B16.1 GRXCR1 ATP2B2 RP5-1033H2.1 CDH23 SPTBN4 LINC03052 VN1R76P TRAV40 VDAC2P4 RP1-57E3.1 RP11-566K19.9 MARK2P10 RP11-121C6.4 GSG1L2 ODF1 RP11-718L23.1 PRAMEF18 H2AB2 OR13C3 CTD-2151A2.2 IL2 MTCO1P31
SLC25A15P3 GKN3P FOXN4 GTF3AP1 CTD-2525I3.8 PSMA8 TMBIM7P RP11-147B8.1 RP11-486E2.1 RP11-326L9.2 CTC-490E21.12 GPR88 RP3-400B16.2 GCNT1P2 RP11-424M22.1 RP11-788M5.3 KCNH2 GRIN1 NEXMIF GPR156 ACTL6B RP11-514O12.4 CCNL1 AC114783.1 GUSBP8
LACTBL1 PITPNM2 CELA2B RP11-352B15.5 CDK5R2 CHRNB2 RP11-248E9.7 KRABD5P1 SRRM5 NXF5 RP11-335L23.2 TMEM179 RP11-528A10.1 CELF3 TSSK1A RPL12P9 CACNA1B CFAP251 GNAO1 FMO8P KCTD9P6 OLIG3 SLC4A1 CH507-42P11.1 SYT9
ASXL3 MGAT3 MS4A12 DPP10 OTOF AC009487.6 CTB-88F18.4 YBX2P1 RP3-450M14.1 FEM1A HIGD1AP5 RPF2P1 SETP22 STK25P1 TPSG1 CTC-447K7.1 RP11-780M14.1 MED15P6 RP11-112J1.3 GON4L RBMX FCGR2A SALL4P7 WBP1 LRTM2
FOXJ1 GOLGA8UP RP11-420O16.2 AC097533.1 CICP5 CPLX3 CHGA NLRP9P1 SLC25A1P1 RP11-289I10.2 TRIM74 MAP7D2 MTND1P28 RP11-463C8.4 CICP26 CBFA2T2 RP11-550A18.1 MYT1 KIF19 HES6 ONECUT2 PKIB ISLR2 ERVFRD-3 PDIA2
RP11-546B8.6 CBX3P9 RP11-183E9.2 IGBP1P1 CTC-338M12.13 RPSAP48 ST6GALNAC5 CPLX1 PCDH8 MYO3A IMPDH1P11 KCNQ4 LONRF2 VWA5B2 HS6ST1P1 KISS1R CCAR1 SLITRK1 HGFAC KLHL14 CTD-2049O17.1 ASCL1 INSRR SLC35D3 COX7A2P1
BARHL1 CDKAL1 DTX1 ILDR2 KAAG1 PRPH ABBA01000934.1 AC078899.3 KRT18P33 SALL3 KCNT1 FBXL16 RAP1GAP BRD9P2 CTD-2033D24.2 GCGR ASNSP6 SEMA3E AC004381.8 CHRNA3 DISP3 RCC2P6 ARHGEF7 GNL3 IGSF21
SEZ6 OR5K2 GFY ASB15 CNPY1 PIEZO2 RP11-3M1.3 CADM1 DDX39B LRRC38 RP11-312J18.5 ZSWIM5P1 SKOR1 SLC25A38P1 REPS1 GADD45G NOP56 CHCHD2P9 ISL1 RP11-671E7.1 RP11-701H24.9 ELAVL2 CNIH2 RP4-785G19.2 UBAP2

Transcription factor: NHLH1 (nescient helix-loop-helix 1)
